Organism: Candida albicans SC5314
Source: Gene Ontology annotations
Aspect: biological process
Evidence codes: IEA electronic annotation

Genes annotated directly (1):
- CAALFM_C207530CA (serine/threonine protein kinase): acts upstream of or within, IEA

GO term: positive regulation of reciprocal meiotic recombination
Any process that increases the frequency, rate or extent of recombination during meiosis. Reciprocal meiotic recombination is the cell cycle process in which double strand breaks are formed and repaired through a double Holliday junction intermediate.
Identifier: GO:0010845
Parent terms: is a regulation of reciprocal meiotic recombination; is a positive regulation of meiotic nuclear division; is a positive regulation of DNA recombination
Regulates: positively regulates reciprocal meiotic recombination
